Organism: Homo sapiens
Source: Enrichr library DisGeNET
Set type: genes associated with a disease
Resource: https://www.disgenet.org

Genes (31):
- MIR489 (microRNA 489)
- FOXM1 (forkhead box M1)
- MIR140 (microRNA 140)
- TNFRSF1A (TNF receptor superfamily member 1A)
- ADAM10 (ADAM metallopeptidase domain 10)
- HGF (hepatocyte growth factor)
- EGF (epidermal growth factor)
- BECN1 (beclin 1)
- DCBLD2 (discoidin, CUB and LCCL domain containing 2)
- MIR203A (microRNA 203a)
- ING1 (inhibitor of growth family member 1)
- TNFRSF1B (TNF receptor superfamily member 1B)
- CXCL12 (C-X-C motif chemokine ligand 12)
- TNF (tumor necrosis factor)
- PHLPP2 (PH domain and leucine rich repeat protein phosphatase 2)
- HAX1 (HCLS1 associated protein X-1)
- TP53 (tumor protein p53)
- PTPN11 (protein tyrosine phosphatase non-receptor type 11)
- MIR451A (microRNA 451a)
- CXCR4 (C-X-C motif chemokine receptor 4)
- MT-CO2 (mitochondrially encoded cytochrome c oxidase II)
- SEMA6A (semaphorin 6A)
- PTEN (phosphatase and tensin homolog)
- CDK6 (cyclin dependent kinase 6)
- GNAS (GNAS complex locus)
- PTGS2 (prostaglandin-endoperoxide synthase 2)
- PHLPP1 (PH domain and leucine rich repeat protein phosphatase 1)
- MIR504 (microRNA 504)
- TNFRSF10B (TNF receptor superfamily member 10b)
- BMP6 (bone morphogenetic protein 6)
- CD276 (CD276 molecule)

Gene list: Squamous cell carcinoma of the hypopharynx
